Factor: ZMYM3 (zinc finger MYM-type containing 3) (part 1 of 2)
Species: Homo sapiens
Database: GTRD 20.06
Method: at least one ChIP-seq meta-cluster of the factor in the promoter, -1000 to +100 bp from the transcription start site

Bound genes (3812):
AACS, AADACP1, AAK1, AARS2, AARSD1, ABCA7, ABCA8, ABCA9-AS1, ABCB10, ABCB7, ABCB9, ABCC2, ABCC3, ABCD1, ABHD3, ABI2, ABR, ABTB1, AC002310.4, AC002480.4, AC002550.1, AC002551.1, AC004233.1, AC004233.2, AC004257.1,
AC004381.1, AC004466.3, AC005197.1, AC005256.1, AC005332.4, AC005379.1, AC005479.2, AC005537.1, AC005546.1, AC005606.2, AC005840.2, AC005944.1, AC006076.1, AC006116.6, AC006441.1, AC006483.2, AC007216.2, AC008438.2, AC008655.1, AC008667.3, AC008676.1, AC008687.2, AC008763.1, AC009102.1, AC009134.1,
AC009137.1, AC009804.2, AC010319.3, AC010327.5, AC010463.2, AC010463.3, AC010503.1, AC010503.2, AC010519.1, AC010551.2, AC010976.1, AC011466.1, AC011471.2, AC011472.3, AC011473.2, AC011500.3, AC011595.1, AC011603.3, AC012456.2, AC012507.3, AC012645.4, AC013403.2, AC013564.1, AC015574.1, AC015795.1,
AC016027.1, AC016405.1, AC016586.1, AC016907.2, AC017104.1, AC018521.7, AC018653.1, AC018695.6, AC018731.1, AC018755.1, AC018766.1, AC020658.2, AC020743.3, AC020931.1, AC021016.3, AC021683.1, AC022098.4, AC022146.2, AC022196.1, AC022511.1, AC022784.2, AC022916.4, AC024084.1, AC024257.1, AC024610.2,
AC026469.1, AC026471.1, AC026785.3, AC027763.2, AC027808.2, AC040914.1, AC044849.1, AC068790.9, AC073508.3, AC073842.1, AC073842.2, AC073896.3, AC073912.1, AC074389.3, AC079305.1, AC079384.1, AC079921.2, AC080013.4, AC080013.5, AC080075.1, AC083806.3, AC084864.1, AC087289.1, AC089984.1, AC090680.1,
AC090970.2, AC091173.1, AC092059.1, AC092316.1, AC092720.1, AC093281.1, AC093620.1, AC096639.1, AC097358.2, AC099329.1, AC099681.2, AC100793.4, AC104532.2, AC104534.1, AC106820.3, AC106873.1, AC108488.1, AC108488.2, AC109495.1, AC111170.2, AC115989.1, AC116036.2, AC116366.1, AC117383.1, AC117465.1,
AC117500.3, AC118344.1, AC120024.1, AC122688.2, AC124067.4, AC127024.2, AC127024.3, AC131009.2, AC131391.1, AC134508.1, AC135012.2, AC136469.1, AC137936.1, AC144836.1, AC147067.2, AC242426.2, AC242426.3, AC243830.3, AC245014.3, ACACB, ACAP1, ACE3P, ACHE, ACKR2, ACOT8,
ACOX1, ACSL1, ACSM3, ACSM4, ACTA2, ACTB, ACTL8, ACTN3, ACTN4, ACTR1B, ACTR3B, ACTR3C, ACVR2B, AD000671.3, ADAM10, ADAM15, ADAMTS14, ADAMTS7P1, ADAMTS9-AS1, ADAMTSL4, ADAMTSL5, ADAP1, ADAR, ADAT3, ADCK1,
ADCY6, ADCY7, ADD2, ADGRB2, ADGRD1, ADGRE1, ADGRE2, ADGRG1, ADIPOR1, ADIPOR2, ADORA1, ADPRH, ADPRHL1, ADRM1, ADTRP, AF107885.2, AFG1L, AGAP1, AGMAT, AGRN, AHCTF1, AHCY, AHDC1, AHI1, AIF1L,
AIFM1, AIFM3, AIRE, AK1, AK8, AKNA, AKR1C7P, AKR7A2, AKT1S1, AKT2, AL020994.3, AL022315.1, AL022323.2, AL031651.2, AL031665.2, AL049597.2, AL049780.2, AL080251.1, AL109976.1, AL117335.1, AL118505.1, AL118522.1, AL121885.1, AL133342.1, AL133467.2,
AL133520.1, AL133551.1, AL137024.1, AL137802.2, AL138694.1, AL138895.1, AL139099.2, AL139246.5, AL157831.2, AL157871.6, AL158151.4, AL158152.2, AL158847.1, AL160271.2, AL160408.5, AL161638.1, AL161756.1, AL161785.2, AL161785.3, AL353593.1, AL354919.1, AL354919.2, AL355102.3, AL355803.1, AL356309.1,
AL356309.2, AL357033.1, AL357936.1, AL358393.1, AL358613.2, AL359710.1, AL360012.1, AL365181.3, AL449266.1, AL450267.1, AL512306.3, AL512408.1, AL512444.1, AL590068.1, AL590609.3, AL591212.1, AL592166.1, AL627171.1, AL663074.1, AL807752.2, AL807757.2, ALDH16A1, ALDH18A1, ALDH1A1, ALDH1A2,
ALDH1B1, ALDH3B1, ALDH3B2, ALDH4A1, ALDH7A1, ALDH8A1, ALDOA, ALKBH1, ALKBH2, ALKBH7, ALOX5, ALPL, ALYREF, AMBP, AMN, AMPD3, AMZ2, ANAPC1, ANAPC15, ANAPC16, ANAPC2, ANAPC5, ANGEL1, ANGPTL6, ANGPTL8,
ANKLE2, ANKRD12, ANKRD13A, ANKRD13C, ANKRD24, ANKRD34A, ANKRD34C-AS1, ANKRD54, ANKRD55-AS1, ANKRD9, ANKS1B, ANKS3, ANKS4B, ANKS6, ANLN, ANO1, ANPEP, ANXA2, ANXA2R, ANXA3, ANXA4, ANXA6, AOPEP, AOX1, AP000265.1,
AP000424.2, AP000547.3, AP000721.2, AP000879.2, AP000944.1, AP001025.1, AP001160.2, AP001178.1, AP001189.5, AP001267.4, AP001453.2, AP002815.1, AP003086.1, AP003392.4, AP003774.1, AP005262.2, AP005328.1, AP006259.1, AP1M2, AP2A1, AP2A2, AP2B1, AP2S1, AP3B1, AP3D1,
AP3S2, AP4B1, AP4M1, APBA3, APC2, APOBEC3B, APOC4, APOE, APOM, APOO, APRT, AQP1, ARAF, ARF1, ARFGEF2, ARHGAP17, ARHGAP18, ARHGAP26, ARHGAP27, ARHGAP40, ARHGAP45, ARHGEF1, ARHGEF10L, ARHGEF15, ARHGEF16,
ARHGEF19, ARHGEF2, ARHGEF6, ARID1A, ARID1B, ARID3A, ARL2, ARL2-SNX15, ARL5A, ARL5C, ARMH1, ARNT, ARPC4, ARPC4-TTLL3, ARPIN, ARPIN-AP3S2, ARRB1, ARRDC2, ARSD-AS1, ARX, ASAH1, ASAP3, ASB2, ASGR1, ASL,
ASS1, ASTILCS, ASTN2, ASXL1, ATAD2, ATCAY, ATE1, ATF7IP, ATG16L1, ATG4D, ATM, ATOH8, ATP13A1, ATP13A2, ATP13A3, ATP2C2-AS1, ATP5F1D, ATP5IF1, ATP5MC1, ATP5MF, ATP5MF-PTCD1, ATP6AP1, ATP6V0A2, ATP6V0E1, ATP6V0E2,
ATP8B3, ATP8B4, ATPAF1, AUNIP, AXL, AZIN2, AZU1, B2M, B3GAT3, B3GNT3, B4GALT1-AS1, B4GALT4, B4GALT4-AS1, B4GALT5, B9D2, BAAT, BAG2, BAIAP2, BAIAP2L2, BAX, BAZ1B, BAZ2A, BBC3, BBS2, BBS5,
BCAN-AS2, BCAP29, BCAR1, BCAR3, BCCIP, BCL2L14, BCL3, BCL7B, BCL9L, BCR, BCS1L, BEAN1-AS1, BEGAIN, BEND4, BEST1, BFSP2, BHLHA15, BHLHE40-AS1, BHMT2, BICRA, BISPR, BLTP2, BMAL1, BMERB1, BMI1,
BMP7, BNIPL, BORCS5, BORCS8, BPESC1, BPHL, BPIFA4P, BPIFB1, BPIFB3, BPIFB5P, BPNT1, BRAP, BRAT1, BRD2, BRD4, BRF1, BRME1, BRMS1, BRPF1, BSND, BSPRY, BST2, BTBD1, BTBD19, BTBD2,
BTBD6, BTG2, BTG2-DT, BTN2A2, BTN3A1, BTN3A2, BTRC, BUD31, BX284668.6, BZW1, C11orf21, C11orf68, C12orf56, C12orf57, C15orf61, C16orf95-DT, C17orf58, C19orf25, C19orf84, C1orf167, C1orf167-AS1, C1orf35, C1orf52, C1QTNF12, C1QTNF5,
C1QTNF6, C1QTNF8, C1RL, C1RL-AS1, C22orf23, C2orf42, C2orf72, C2orf92, C3, C3orf18, C5AR2, C8B, C9, C9orf40, CAB39L, CABLES2, CACNA1A, CACNA1I, CACNA2D4, CACNB1, CACNB3, CACNG5, CACTIN, CAGE1, CALM3,
CALR, CAMK1, CAMK2B, CAMK2G, CAND2, CAPG, CAPN1, CAPN1-AS1, CAPN11, CAPN12, CAPN2, CAPNS1, CAPS, CAPS2, CAPZB, CARD14, CARD19, CARD6, CARHSP1, CARHSP1-DT, CARNMT1, CARNS1, CARS2, CASC3, CASP10,
CASP14, CASTOR1, CASTOR3P, CATIP-AS1, CATSPER1, CBLN3, CBX1, CBX4, CBX8, CC2D1A, CCAR1, CCDC102A, CCDC116, CCDC117, CCDC12, CCDC120, CCDC125, CCDC136, CCDC142, CCDC159, CCDC162P, CCDC18, CCDC187, CCDC194, CCDC22,
CCDC25, CCDC61, CCDC69, CCDC7, CCDC71, CCDC78, CCDC8, CCDC85C, CCDC9, CCDC91, CCL2, CCL24, CCL25, CCL26, CCM2L, CCN5, CCNC, CCND3, CCNL2, CCNP, CCNY, CCP110, CCPG1, CCR10, CCR5,
CD19, CD209, CD226, CD244, CD247, CD276, CD2BP2, CD38, CD53, CD55, CD7, CD70, CD79A, CD79B, CD81, CD83, CD83P1, CDA, CDAN1, CDC25B, CDC34, CDC42, CDC42BPG, CDC42EP2, CDC42EP4,
CDC45, CDC5L, CDH23, CDH5, CDH6, CDIN1, CDK11A, CDK12, CDK2AP2, CDK5RAP1, CDK5RAP2, CDK9, CDS2, CDV3, CEACAM16, CEACAM16-AS1, CEACAM19, CEACAM22P, CEBPG, CELF1, CELF5, CEMIP, CENPE, CENPT, CENPU,
CEP112, CEP164, CEP295, CEP350, CEP68, CERCAM, CERS1, CERS4, CERS6-AS1, CERT1, CES2, CES4A, CES5A, CFAP107, CFAP119, CFAP157, CFAP251, CFAP36, CFAP43, CFAP57, CFAP61, CFAP69, CFAP73, CFAP97P1, CFD,
CFLAR-AS1, CHADL, CHCHD10, CHCHD2, CHCHD2P1, CHD9, CHERP, CHGA, CHIT1, CHLSN, CHMP6, CHN2, CHP1, CHRD, CHRNA2, CHRNA3, CHST12, CHST2, CHTOP, CIB3, CIBAR2, CIDECP1, CIITA, CILK1, CIMAP1B,
CIMAP3, CIMIP5, CINP, CIROZ, CITED2, CIZ1, CKAP4, CKLF, CLASP1, CLASRP, CLBA1, CLCC1, CLCN2, CLCNKB, CLDN14, CLDN6, CLIC1, CLIC5, CLIP2, CLIP3, CLK3, CLLU1-AS1, CLMN, CLPSL2, CLSPN,
CLSTN1, CLU, CLYBL, CMC2, CMIP, CMKLR1, CMPK1, CNDP2, CNGB1, CNN1, CNOT11, CNOT12, CNOT6, CNOT8, CNP, CNPY4, CNR2, CNST, CNTD1, CNTN2, CNTNAP1, COA7, COASY, COBLL1, COG8,
COL15A1, COL16A1, COL18A1, COL1A1, COL26A1, COL27A1, COL4A2, COL4A6, COL9A3, COLGALT1, COMMD5P1, COMMD7, COMP, COMT, COPG1, COPS6, COPS7B, COPZ2, COQ6, COQ7, COQ7-DT, CORO1A, CORO1C, CORO7, COTL1,
COX10, COX11, COX5A, COX6CP12, COX6CP5, CPA5, CPD, CPNE2, CPNE5, CPNE9, CPT1A, CPT1C, CRADD, CRAMP1, CRAT, CRB2, CREB3L3, CREB3L4, CREB5, CREBBP, CREBRF, CRHR1, CRISPLD2, CRK, CRLF3,
CROCC, CRTC1, CRTC3, CRX, CRYBA2, CRYBB1, CRYBG2, CRYM, CSF2RB, CSF3R, CSH1, CSK, CSNK1E, CSRNP1, CST6, CTAGE1, CTAGE13P, CTDSP1, CTDSP2, CTDSPL2, CTIF, CTNNB1, CTNNBIP1, CTNNBIP1-AS1, CTR9,
CTRC, CTSA, CTSB, CTSD, CTTN, CUEDC1, CUTALP, CUTC, CWC15, CXXC5, CYB561A3, CYB5B, CYB5R3, CYB5R4, CYBC1, CYFIP2, CYGB, CYLD, CYLD-AS1, CYP1A1, CYP20A1, CYP27A1, CYP2AB1P, CYP2R1, CYP2W1,
CYP4F11, CYP4F12, CYP4F22, CYP4F3, CYRIB, CYTH4, DAB2, DAB2IP, DACT3-AS1, DAD1, DAGLB, DAO, DBF4B, DCAF1, DCAF11, DCAF4L2, DCP1A, DCTN6, DCTN6-DT, DDA1, DDB1, DDB2, DDHD2, DDIAS, DDIT4,
DDR1, DDX10, DDX17, DDX23, DDX39B, DDX49, DDX52, DDX54, DDX55, DEFB124, DENND2B, DENND3, DENND3-AS1, DENND6A, DEPDC5, DEPDC7, DES, DESI2, DET1, DGAT2, DGCR8, DGKE, DGKZ, DHDH, DHODH,
DHRS13, DHRS3, DHX15, DHX16, DHX33, DHX38, DIDO1, DIPK1A, DKFZP434A062, DLEU2, DLG1, DLGAP4, DLK2, DMAC2, DMAP1, DMGDH, DMPK, DNAAF4, DNAAF4-CCPG1, DNAAF5, DNAH14, DNAI4, DNAJB2, DNAJB4, DNAJC11,
DNAJC13, DNAJC17, DNAJC18, DNAJC27-AS1, DNAJC30, DNAJC6, DNAJC8, DNAJC9, DNHD1, DNM1, DNM1P46, DNM2, DNMBP, DNMT1, DNMT3B, DNTTIP1, DOCK2, DOCK6, DOCK7, DOCK7-DT, DOCK8, DOCK8-AS1, DOHH, DOK4, DOK7,
DOLPP1, DOT1L, DPEP1, DPF1, DPF2, DPH3P2, DPH6, DPM2, DPP3, DPP4, DPP7, DPP9, DPY19L3, DRAM1, DRAP1, DRC10, DRG2, DSCR4, DSCR8, DTD1, DTL, DTX1, DTX4, DUSP10, DUSP14,
DUSP26, DUSP7, DUSP9, DYM, DYNC2I1, DYNLRB1, DYNLT2B, DYRK1A, DYSF, E2F2, E2F5, EARS2, EBAG9, ECD, ECE1, ECH1, ECHDC2, ECPAS, ECSIT, EDEM3, EED, EEF1A1P8, EEF1DP2, EEF2K, EEFSEC,
EEIG2, EFCAB11, EFCAB6, EFEMP2, EFNB3, EFR3B, EGR4, EHBP1L1, EHD2, EI24, EIF2B2, EIF2B3, EIF2D, EIF3F, EIF3G, EIF4E3, EIF4G3, EIPR1, ELAC2, ELAVL1, ELF3, ELF5, ELFN1, ELFN2, ELK4,
ELL, ELL2, ELN-AS1, ELOVL1, ELOVL6, ELP3, ELP6, EMC1, EMID1, EMILIN1, EML2, EML3, EMP2, ENSG00000100101, ENSG00000120709, ENSG00000130703, ENSG00000133961, ENSG00000140650, ENSG00000148362, ENSG00000150526, ENSG00000158169, ENSG00000158482, ENSG00000158747, ENSG00000169084, ENSG00000169093,
ENSG00000177337, ENSG00000183308, ENSG00000184068, ENSG00000185168, ENSG00000188365, ENSG00000188460, ENSG00000196295, ENSG00000196605, ENSG00000197943, ENSG00000204055, ENSG00000204872, ENSG00000204894, ENSG00000205312, ENSG00000205464, ENSG00000212541, ENSG00000213046, ENSG00000213133, ENSG00000213174, ENSG00000213772, ENSG00000213778, ENSG00000214369, ENSG00000215006, ENSG00000215381, ENSG00000215838, ENSG00000216316,
ENSG00000220412, ENSG00000220666, ENSG00000222448, ENSG00000223403, ENSG00000223478, ENSG00000223503, ENSG00000223716, ENSG00000224100, ENSG00000224129, ENSG00000224273, ENSG00000224460, ENSG00000224566, ENSG00000224916, ENSG00000225413, ENSG00000225511, ENSG00000225675, ENSG00000226038, ENSG00000226510, ENSG00000226570, ENSG00000226803, ENSG00000226818, ENSG00000226938, ENSG00000226986, ENSG00000227036, ENSG00000227038,
ENSG00000227245, ENSG00000227482, ENSG00000227541, ENSG00000227776, ENSG00000227838, ENSG00000228044, ENSG00000228141, ENSG00000228776, ENSG00000229140, ENSG00000229334, ENSG00000229401, ENSG00000229497, ENSG00000229511, ENSG00000229559, ENSG00000229749, ENSG00000230084, ENSG00000230124, ENSG00000230138, ENSG00000230182, ENSG00000230212, ENSG00000230216, ENSG00000230526, ENSG00000230555, ENSG00000230953, ENSG00000231005,
ENSG00000231265, ENSG00000231566, ENSG00000231703, ENSG00000231770, ENSG00000231933, ENSG00000232022, ENSG00000232354, ENSG00000232355, ENSG00000233058, ENSG00000233270, ENSG00000233292, ENSG00000233396, ENSG00000233613, ENSG00000233643, ENSG00000234062, ENSG00000235101, ENSG00000235415, ENSG00000235586, ENSG00000235685, ENSG00000235937, ENSG00000235944, ENSG00000236005, ENSG00000236146, ENSG00000236408, ENSG00000236414,
ENSG00000237073, ENSG00000237206, ENSG00000237351, ENSG00000237499, ENSG00000237555, ENSG00000237585, ENSG00000237668, ENSG00000237746, ENSG00000237854, ENSG00000237945, ENSG00000237956, ENSG00000237978, ENSG00000239203, ENSG00000241146, ENSG00000241947, ENSG00000242073, ENSG00000242162, ENSG00000242675, ENSG00000242683, ENSG00000243705, ENSG00000244300, ENSG00000245910, ENSG00000246095, ENSG00000247872, ENSG00000248121,
ENSG00000248538, ENSG00000248996, ENSG00000249189, ENSG00000249406, ENSG00000250159, ENSG00000250282, ENSG00000250347, ENSG00000250656, ENSG00000250771, ENSG00000251108, ENSG00000251131, ENSG00000251209, ENSG00000251569, ENSG00000253047, ENSG00000253204, ENSG00000253271, ENSG00000253320, ENSG00000253355, ENSG00000253480, ENSG00000253852, ENSG00000254223, ENSG00000254275, ENSG00000254294, ENSG00000254373, ENSG00000254441,
ENSG00000254536, ENSG00000254979, ENSG00000255144, ENSG00000255161, ENSG00000255471, ENSG00000255517, ENSG00000255730, ENSG00000255965, ENSG00000256159, ENSG00000256206, ENSG00000256262, ENSG00000256646, ENSG00000256681, ENSG00000256950, ENSG00000257135, ENSG00000257359, ENSG00000257407, ENSG00000257545, ENSG00000257954, ENSG00000258018, ENSG00000258285, ENSG00000258384, ENSG00000258446, ENSG00000258542, ENSG00000258941,
ENSG00000259003, ENSG00000259053, ENSG00000259307, ENSG00000259363, ENSG00000259418, ENSG00000259637, ENSG00000259712, ENSG00000259843, ENSG00000260031, ENSG00000260493, ENSG00000260521, ENSG00000260545, ENSG00000260565, ENSG00000260714, ENSG00000261147, ENSG00000261416, ENSG00000261431, ENSG00000261588, ENSG00000261606, ENSG00000262633, ENSG00000262772, ENSG00000263585, ENSG00000264138, ENSG00000264187, ENSG00000264443,
ENSG00000264630, ENSG00000266913, ENSG00000266950, ENSG00000267059, ENSG00000267084, ENSG00000267140, ENSG00000267174, ENSG00000267228, ENSG00000267261, ENSG00000267385, ENSG00000267446, ENSG00000267519, ENSG00000267582, ENSG00000267737, ENSG00000267764, ENSG00000268061, ENSG00000268173, ENSG00000268744, ENSG00000268858, ENSG00000268870, ENSG00000269130, ENSG00000269388, ENSG00000269546, ENSG00000269565, ENSG00000269749,
ENSG00000269859, ENSG00000270405, ENSG00000270598, ENSG00000270775, ENSG00000271040, ENSG00000271064, ENSG00000271150, ENSG00000271404, ENSG00000271560, ENSG00000271741, ENSG00000271784, ENSG00000271888, ENSG00000271959, ENSG00000272162, ENSG00000272277, ENSG00000272455, ENSG00000272459, ENSG00000272524, ENSG00000272693, ENSG00000272741, ENSG00000273015, ENSG00000273272, ENSG00000273654, ENSG00000273674, ENSG00000274691,
ENSG00000275054, ENSG00000275419, ENSG00000275693, ENSG00000275785, ENSG00000275834, ENSG00000276304, ENSG00000277941, ENSG00000278865, ENSG00000278953, ENSG00000278954, ENSG00000278986, ENSG00000278999, ENSG00000279161, ENSG00000279300, ENSG00000279353, ENSG00000279370, ENSG00000279426, ENSG00000279428, ENSG00000279476, ENSG00000279528, ENSG00000279581, ENSG00000279617, ENSG00000279630, ENSG00000279713, ENSG00000279729,
ENSG00000279794, ENSG00000279799, ENSG00000279841, ENSG00000279861, ENSG00000279926, ENSG00000279929, ENSG00000279931, ENSG00000279959, ENSG00000280028, ENSG00000280078, ENSG00000280097, ENSG00000280110, ENSG00000280153, ENSG00000280156, ENSG00000280266, ENSG00000280351, ENSG00000280354, ENSG00000280444, ENSG00000280603, ENSG00000282804, ENSG00000282836, ENSG00000283299, ENSG00000283332, ENSG00000283554, EP400,
EPB41L5, EPB42, EPHA10, EPHA2, EPHA8, EPHB2, EPHB4, EPHB6, EPHX1, EPN3, EPS15, EPS8L1, ERAP2, ERBB3, ERCC1, ERGIC1, ERICH2, ERMAP, ESAM, ETHE1, ETV4, EVA1B, EVI2B, EVI5L, EVPLL,
EXD1, EXOC5, EXOC7, EXOSC1, EXOSC3, EXOSC7, EXTL1, EXTL3, EYA3, F11R, F12, F2, F5, FABP5P3, FADS2, FADS3, FAH, FAM110A, FAM114A2, FAM135A, FAM13A, FAM161B, FAM170B-AS1, FAM174B, FAM174C,
FAM181B, FAM193B, FAM220A, FAM222A, FAM234B, FAM78A, FAM81B, FAN1, FANCA, FANCD2, FASTKD5, FBLIM1, FBLN2, FBLN7, FBN3, FBRSL1, FBXL19, FBXL8, FBXO17, FBXO2, FBXO21, FBXO22, FBXO31, FBXO44, FBXO9,
FBXW2, FBXW8, FBXW9, FCER2, FCHO1, FCRL5, FERMT1, FERMT3, FGA, FGD2, FGF17, FGF6, FGFR1, FGFR2, FGFRL1, FGGY, FHAD1, FHIP2B, FIBCD1, FICD, FKBP1A, FKBP8, FKRP, FLCN, FLII,
FLJ33534, FLVCR1, FMC1, FNDC3B, FNDC4, FOSB, FOXA1, FOXA3, FOXH1, FOXK1, FOXM1, FOXN3, FRG1CP, FRG1HP, FRMD8, FRRS1, FRS2, FRYL, FSCN1, FSIP1, FTCD, FUBP1, FURIN, FUS, FUT5,
FUT6, FXN, FXYD2, FXYD5, FZD4, FZD4-DT, GABBR2, GABPB2, GADD45B, GADD45GIP1, GALE, GALK1, GALNT10, GALNT11, GALNT6, GAMT, GAPDHS, GAREM2, GAS2L1P2, GAS2L2, GATA1, GATA2, GATA4, GATAD2B, GBA1,
GBGT1, GCKR, GDF15, GDPD1, GDPD5, GEMIN7, GET1, GET3, GFAP, GFI1B, GFOD1, GFPT2, GFY, GGA1, GGA2, GGCT, GGT1, GH2, GHET1, GHRH, GINS2, GINS3, GIPC1, GIRGL, GIT1,
GK5, GLB1, GLG1, GLI1, GLIPR2, GLP2R, GMDS, GMEB1, GMFG, GMPR, GNA11, GNA13, GNA15-DT, GNAI2, GNB2, GNE, GNG12-AS1, GNMT, GNS, GOLGA2, GOLGA3, GON4L, GORASP2, GOSR2, GOT1-DT,
GP9, GPATCH3, GPBP1L1, GPCPD1, GPN2, GPN3, GPR107, GPR108, GPR137, GPR160, GPR161, GPR17, GPR179, GPR199P, GPR4, GPR68, GPRIN1, GPSM2, GPX4, GRAMD1A, GRAMD2A, GRAP2, GRASLND, GREB1, GRHPR,
GRIN3B, GRIP2, GRK3-AS1, GRK6, GRM4, GRSF1, GSDME, GSE1, GSN, GSTCD, GTF2E1, GTF2E2, GTF2H4, GTF2IP22, GTF2IRD1, GTF3A, GTF3C1, GTPBP3, GTSF1, GUK1, GUSB, GVQW3, GXYLT2, GYPC, GYS1,
H3P42, H6PD, HACL2, HAGHL, HAPSTR1, HAUS4, HAUS6, HAUS7, HBQ1, HCRTR1, HDAC1, HDAC11, HDAC11-AS1, HDGF, HEATR5A, HEATR5A-DT, HECTD4, HEMGN, HEMK1, HERC1, HEXB, HEXIM1, HGFAC, HIBADH, HID1,
HIF3A, HIKESHIP2, HINFP, HINT1, HIP1R, HIPK4, HIRIP3, HJV, HK1, HK2, HLA-DPB1, HLA-E, HLCS-AS1, HM13, HM13-AS1, HMBS, HMCN2, HMG20B, HMGA1, HMGB1P43, HMGN1, HMGN1P32, HMOX1, HNF1A, HNF1A-AS1,
HNF4A, HNF4A-AS1, HNRNPF, HNRNPL, HNRNPLL, HNRNPM, HOOK1, HPD, HPN, HPN-AS1, HPS1, HPS4, HPS6, HRCT1, HSD11B1L, HSD17B14, HSDL2, HSF4, HSPA12A, HSPB1, HSPB7, HSPB8-AS1, HSPBP1, HTD2, HTR3D
